epithelial cell apoptotic process
Bos taurus, Gene Ontology annotations

Any apoptotic process in an epithelial cell.

Identifier: GO:1904019
Synonyms: epitheliocyte apoptotic process
Parent terms: is a apoptotic process
Child terms with annotated genes: type B pancreatic cell apoptotic process (1); hepatocyte apoptotic process (3); podocyte apoptotic process (1); lens fiber cell apoptotic process (1)
Aspect: biological process
Evidence codes: IEA electronic annotation

Genes annotated directly (1):
- NFKBIZ (NFKB inhibitor zeta): involved in, IEA

Further genes annotated to more specific terms (6):
- ATF2 (activating transcription factor 2)
- CASP6 (caspase 6)
- EDNRA (endothelin receptor type A)
- GSN (gelsolin)
- RYR2 (ryanodine receptor 2)
- SIX3 (SIX homeobox 3)
